Organism: Saccharomyces cerevisiae S288C
Source: Gene Ontology annotations
Aspect: biological process
Evidence codes: IBA biological aspect of ancestor; IDA direct assay; IEA electronic annotation; IGI genetic interaction; IMP mutant phenotype; IPI physical interaction; NAS non-traceable author statement; RCA reviewed computational analysis

Genes annotated directly (16):
- ARH1 (NADPH-adrenodoxin reductase): involved in, IMP PMID:20534343
- BTS1 (farnesyltranstransferase): involved in, RCA
- CAT5 (putative monooxygenase CAT5): involved in, NAS PMID:24406904; IMP PMID:9452453; IEA; IBA; 1 more
- COQ1 (trans-hexaprenyltranstransferase): involved in, IMP PMID:9708911; IBA; IEA; RCA
- COQ10 (ubiquinone-binding protein COQ10): involved in, IMP PMID:23270816
- COQ11: involved in, IMP PMID:25631044; IBA; IEA
- COQ2 (4-hydroxybenzoate octaprenyltransferase): involved in, IGI with COQ3 PMID:15548532; IMP PMID:1740455; IBA; IEA; 1 more
- COQ3 (hexaprenyldihydroxybenzoate methyltransferase): involved in, IDA PMID:10419476; IMP PMID:1885593; NAS PMID:24406904; IEA; 2 more
- COQ4: involved in, IMP PMID:11469793; NAS PMID:24406904; IMP PMID:9266513; IEA; 1 more
- COQ5 (2-hexaprenyl-6-methoxy-1,4-benzoquinone methyltransferase): involved in, NAS PMID:24406904; IGI with UniProtKB:Q5HYK3 PMID:25152161; IMP PMID:9083048; IBA; 2 more
- COQ6 (putative N,N-dimethylaniline monooxygenase COQ6): involved in, IMP PMID:21944752; NAS PMID:24406904; IMP PMID:9266513; IEA; 2 more
- COQ8 (protein kinase COQ8): involved in, IMP PMID:11279158; IDA PMID:25152161; IMP PMID:25498144; IBA; 1 more
- COQ9: involved in, IMP PMID:16027161; IPI with COQ4 PMID:17391640; IPI with COQ6 PMID:17391640; IPI with COQ5 PMID:17391640; 5 more
- ERG20 (bifunctional (2E,6E)-farnesyl diphosphate synthase/dimethylallyltranstransferase): involved in, RCA
- HFD1 (hexadecenal dehydrogenase): involved in, IMP PMID:27669165; IMP PMID:27693056; IMP PMID:33862086
- YAH1 (adrenodoxin): involved in, IMP PMID:20534343; IMP PMID:21944752

Complexes and other annotated entities (1):
- CoQ biosynthetic complex: involved in, NAS PMID:24406904

GO term: ubiquinone biosynthetic process
The chemical reactions and pathways resulting in the formation of ubiquinone, a lipid-soluble electron-transporting coenzyme.
Identifier: GO:0006744
Synonyms: coenzyme Q biosynthesis; coenzyme Q biosynthetic process; ubiquinone anabolism; ubiquinone biosynthesis; ubiquinone formation; ubiquinone synthesis
Parent terms: is a ubiquinone metabolic process; is a quinone biosynthetic process
